Organism: Pristionchus pacificus
Source: WormBase anatomy annotations

Genes expressed here (1):
- Ppa-hsd-2: WBPaper00061385

Structure: excretory gland cell
gland cell of the secretory-excretory system, sends processes to ring, opens into excretory duct.
Identifier: WBbt:0005776
Parent terms: is a gland cell; is a syncytium; part of excretory system
